# RO5027956-000

Organism: Homo sapiens
Source: Probes & Drugs

Targets (61):
- AKT3 (AKT serine/threonine kinase 3): inhibitor; biochemical pActivity 5.66
- PTK2 (protein tyrosine kinase 2): inhibitor; biochemical pActivity 6.09
- MAPK10 (mitogen-activated protein kinase 10): inhibitor; biochemical pActivity 6.9
- TNK1 (tyrosine kinase non receptor 1): inhibitor; biochemical pActivity 6.31
- CSNK2A3 (casein kinase 2 alpha 3): inhibitor; biochemical pActivity 5.96
- EPHB3 (EPH receptor B3): inhibitor; biochemical pActivity 5.63
- CDK7 (cyclin dependent kinase 7): inhibitor; biochemical pActivity 6.46
- CAMKK2 (calcium/calmodulin dependent protein kinase kinase 2): inhibitor; biochemical pActivity 5.9
- EPHB2 (EPH receptor B2): inhibitor; biochemical pActivity 6.14
- MAPK14 (mitogen-activated protein kinase 14): inhibitor; biochemical pActivity 7.75
- EPHA1 (EPH receptor A1): inhibitor; biochemical pActivity 6.14
- FLT4 (fms related receptor tyrosine kinase 4): inhibitor; biochemical pActivity 5.86
- MAPKAPK2 (MAPK activated protein kinase 2): inhibitor; biochemical pActivity 7.8
- MAPK11 (mitogen-activated protein kinase 11): inhibitor; biochemical pActivity 5.76
- LCK (LCK proto-oncogene, Src family tyrosine kinase): inhibitor; biochemical pActivity 5.94
- PRKCQ (protein kinase C theta): inhibitor; biochemical pActivity 6.0
- MARK4 (microtubule affinity regulating kinase 4): inhibitor; biochemical pActivity 5.71
- PIM2 (Pim-2 proto-oncogene, serine/threonine kinase): inhibitor; biochemical pActivity 5.78
- SIK2 (salt inducible kinase 2): inhibitor; biochemical pActivity 5.96
- PRKACA (protein kinase cAMP-activated catalytic subunit alpha): inhibitor; biochemical pActivity 5.68
- MAPK8 (mitogen-activated protein kinase 8): inhibitor; biochemical pActivity 5.95
- PLK4 (polo like kinase 4): inhibitor; biochemical pActivity 6.25
- PRKACB (protein kinase cAMP-activated catalytic subunit beta): inhibitor; biochemical pActivity 6.01
- RET (ret proto-oncogene): inhibitor; biochemical pActivity 6.08
- GAK (cyclin G associated kinase): inhibitor; biochemical pActivity 6.37
- GSK3A (glycogen synthase kinase 3 alpha): inhibitor; biochemical pActivity 6.23
- GSK3B (glycogen synthase kinase 3 beta): inhibitor; biochemical pActivity 6.22
- PKN3 (protein kinase N3): inhibitor; biochemical pActivity 5.91
- JAK2 (Janus kinase 2): inhibitor; biochemical pActivity 7.18
- EPHA5 (EPH receptor A5): inhibitor; biochemical pActivity 6.12
- EPHB4 (EPH receptor B4): inhibitor; biochemical pActivity 6.29
- MAP3K11 (mitogen-activated protein kinase kinase kinase 11): inhibitor; biochemical pActivity 5.71
- BCR (BCR activator of RhoGEF and GTPase): inhibitor; biochemical pActivity 6.16
- EPHA2 (EPH receptor A2): inhibitor; biochemical pActivity 5.97
- CSK (C-terminal Src kinase): inhibitor; biochemical pActivity 5.81
- PAK4 (p21 (RAC1) activated kinase 4): inhibitor; biochemical pActivity 5.89
- RPS6KA6 (ribosomal protein S6 kinase A6): inhibitor; biochemical pActivity 6.3
- EPHA4 (EPH receptor A4): inhibitor; biochemical pActivity 6.05
- PRKAA1 (protein kinase AMP-activated catalytic subunit alpha 1): inhibitor; biochemical pActivity 5.92
- NLK (nemo like kinase): inhibitor; biochemical pActivity 7.25
- PKN1 (protein kinase N1): inhibitor; biochemical pActivity 5.81
- STK10 (serine/threonine kinase 10): inhibitor; biochemical pActivity 5.63
- CLK4 (CDC like kinase 4): inhibitor; biochemical pActivity 5.91
- TNK2 (tyrosine kinase non receptor 2): inhibitor; biochemical pActivity 6.28
- EPHB1 (EPH receptor B1): inhibitor; biochemical pActivity 6.05
- BUB1 (BUB1 mitotic checkpoint serine/threonine kinase): inhibitor; biochemical pActivity 5.83
- ERCC2 (ERCC excision repair 2, TFIIH core complex helicase subunit): inhibitor; biochemical pActivity 6.5
- ACAD11 (acyl-CoA dehydrogenase family member 11): inhibitor; biochemical pActivity 5.77
- CSNK2A2 (casein kinase 2 alpha 2): inhibitor; biochemical pActivity 5.82
- CSNK2A1 (casein kinase 2 alpha 1): inhibitor; biochemical pActivity 5.96
- CLK1 (CDC like kinase 1): inhibitor; biochemical pActivity 5.95
- PRKAG2 (protein kinase AMP-activated non-catalytic subunit gamma 2): inhibitor; biochemical pActivity 6.3
- BMP2K (BMP2 inducible kinase): inhibitor; biochemical pActivity 5.99
- PTK6 (protein tyrosine kinase 6): inhibitor; biochemical pActivity 5.88
- PTK2B (protein tyrosine kinase 2 beta): inhibitor; biochemical pActivity 6.38
- CHEK1 (checkpoint kinase 1): inhibitor; biochemical pActivity 5.82
- PRKAG1 (protein kinase AMP-activated non-catalytic subunit gamma 1): inhibitor; biochemical pActivity 6.09
- AAK1 (AP2 associated kinase 1): inhibitor; biochemical pActivity 6.01
- PIP4K2C (phosphatidylinositol-5-phosphate 4-kinase type 2 gamma): inhibitor; biochemical pActivity 6.34
- FER (FER tyrosine kinase): inhibitor; biochemical pActivity 6.37
- MAPK9 (mitogen-activated protein kinase 9): inhibitor; biochemical pActivity 6.31
